Disease: asphyxiating thoracic dystrophy 1
Species: Rattus norvegicus
Database: Rat Genome Database disease ontology annotations
Description: An asphyxiating thoracic dystrophy associated with variation in the region 15q13.
Identifier: DOID:0110085
Synonyms: asphyxiating thoracic chondrodystrophy; asphyxiating thoracic dysplasia; ATD1; chondroectodermal dysplasia-like syndrome; infantile thoracic dystrophy; short-rib thoracic dysplasia 1 with or without polydactyly
Parent terms: is a asphyxiating thoracic dystrophy; is a autosomal recessive disease; is a Ellis-Van Creveld syndrome
Evidence codes: ISO sequence orthology; ISS sequence or structural similarity

Genes annotated directly (8):
- C2cd3 (C2 domain containing 3 centriole elongation regulator): ISO from ClinVar PMID:25741868
- Dync2li1 (dynein cytoplasmic 2 light intermediate chain 1): ISO from ClinVar PMID:26077881
- Dync2h1 (dynein cytoplasmic 2 heavy chain 1): ISO from ClinVar PMID:16199547
- Nek1 (NIMA-related kinase 1): ISO from ClinVar PMID:25741868
- Ttc21b (tetratricopeptide repeat domain 21B): ISO from ClinVar PMID:17576681; ISO from CTD PMID:21258341
- Ift140 (intraflagellar transport 140): ISS from MouseDO
- Ift172 (intraflagellar transport 172): ISO from ClinVar PMID:25741868
- Evc2 (EvC ciliary complex subunit 2): ISO from ClinVar PMID:17024374
